Organism: Homo sapiens
Source: Harmonizome dataset CCLE Cell Line Gene Mutation Profiles
Set type: cell line
Association: gene-cell line associations by mutation of gene in cell line
Measurement: gene mutation by hybrid capture sequencing

Genes (73):
AAK1, ADGRG4, AKAP12, AKT2, ALPK1, ALPK2, ANAPC5, ARNT, ATF2, BCL3, CAMKK2, CARD10, CD40, CDK20, CEP43, CFI, CLTCL1, CTBP2, CTNNA2, CXCL12, DGKB, ERC1, ETV1, FLI1, FN1,
GRIA3, HERC2, HGF, HOXA11, HSP90AB1, IKBKB, ILK, ITPR2, KTN1, LRP2, MAML3, MAP3K1, MAP3K14, MAST4, MYLK, NCAM1, NEK8, NFIA, NOTCH1, NPR1, NR1H2, NRAS, PAX3, PDE4DIP, PGGT1B,
PIK3C2A, PIK3C2G, PKHD1, PPARGC1A, PRKCZ, PRKDC, RET, RGS22, ROBO2, SACS, SP1, STK31, TLK2, TNNI3K, TP53, TRIM67, TRPM6, TRPS1, TRRAP, TTN, VEGFC, VRK3, WNK1

Set: SNU387
